normal protein localization to non-growing cell tip
Schizosaccharomyces pombe, PomBase single-locus phenotype annotations

A cell phenotype observed in the vegetative growth phase of the life cycle in which the localization of a protein to the non-growing cell tip is normal (i.e. indistinguishable from wild type).

Identifier: FYPO:0007284
Synonyms: normal protein localisation to non-growing cell tip; normal protein localization to non-growing cell end; normal protein localization to non-growing cell tip during vegetative growth
Parent terms: is a normal protein localization during vegetative growth

Genes whose perturbation gives this phenotype (1):
- rga6 (Rho-type GTPase-activating protein Rga6): rga6delta1-259 (partial_amino_acid_deletion, Overexpression, microscopy) PMID:26960792; rga6delta1-186 (partial_amino_acid_deletion, Overexpression, microscopy) PMID:26960792
